Organism: Sus scrofa
Source: Gene Ontology annotations
Aspect: biological process
Evidence codes: IBA biological aspect of ancestor; IEA electronic annotation; ISS sequence or structural similarity

Genes annotated directly (2):
- GNMT (glycine N-methyltransferase): involved in, IBA
- SFXN1 (sideroflexin 1): acts upstream of, ISS

Genes annotated directly: involved in, IEA (4):
ALDH1L1, ALDH1L2, MTHFD1, SHMT2

Further genes annotated to more specific terms (8):
- DHFR (dihydrofolate reductase)
- MTHFD1L (methylenetetrahydrofolate dehydrogenase (NADP+ dependent) 1 like)
- MTHFD2 (methylenetetrahydrofolate dehydrogenase (NADP+ dependent) 2, methenyltetrahydrofolate cyclohydrolase)
- MTHFD2L (methylenetetrahydrofolate dehydrogenase (NADP+ dependent) 2 like)
- MTHFR (methylenetetrahydrofolate reductase)
- MTHFS (methenyltetrahydrofolate synthetase)
- SHMT1 (serine hydroxymethyltransferase 1)
- TYMS (thymidylate synthetase)

GO term: one-carbon metabolic process
The chemical reactions and pathways involving the transfer of one-carbon units in various oxidation states.
Identifier: GO:0006730
Synonyms: one carbon metabolic process; one carbon metabolism; one-carbon metabolism; one-carbon transfer metabolic process; one-carbon transfer metabolism
Parent terms: is a small molecule metabolic process
Child terms with annotated genes: tetrahydrofolate interconversion (11)
